# ZNF66 (zinc finger protein 66)

Organism: Homo sapiens
Source: ChEA3 tissue library, all tissues
Content: genes co-expressed with the factor in samples of this tissue

Co-expressed genes (300):
MTHFD2P1, CDKL1, GBP1P1, PCNX2, PCDHB1, PDGFA, DCUN1D3, PPIAL4G, MYO3B, RP11-93O17.2, CACNA1A, PPM1N, RNASEH2B, RPS2P45, HMGN1P14, ADRB1, SULT1A1, ZNF688, TRIM72, RPS3AP46, ABC7-42418200C9.1, UBTFL9, LRRC37A, ALG14, CHST5,
PGBD4, RHD, SFI1, GPR85, GPR35, HNRNPA1P54, EMX2, SCUBE1, CNR2, EFR3B, RP11-43P5.1, PPARA, AFMID, SLC25A48, KIAA1210, SERAC1, TTC39C, RSKR, KCNMB1, ZNF578, MARVELD2, RP11-350G24.2, RP11-503N18.5, PPIL6, KLLN,
CD47, BCDIN3D, GSTO2, SUZ12P1, NIFKP4, SCLY, SPATA4, RP11-113I24.1, UBTFL11, STPG1, ZBTB8B, AC083899.1, RP11-628J14.1, SPATA17, GPLD1, SSH1, KB-1980E6.2, POU2F3, HTATSF1P1, RPGRIP1, ZNF891, NPFFR1, PDE11A, RPLP0P2, BTBD7P1,
RP5-994D16.11, ZNF397, RP5-928E24.4, ZNF483, MMACHC, MARCKSL1P2, TFAP4, ZNF26, PTGIR, RP11-473P24.2, PDZD7, RP11-536C10.3, RP11-749H20.3, MOGAT3, RAB12, ZNF320, ZBTB20, TLCD2, MYLK3, GDPGP1, ATXN3, ZNF70, ASB3, ADAM32, SHISA9,
SHOX, RSRC1, RNFT2, HTN1, ANKS4B, RP11-358L22.2, CRB1, FGF18, GCM1, RP3-455H14.1, FBXO48, DNAJB5P1, BCL10, BTBD19, TIMM50, INO80C, CA5A, TTC7B, KRTAP5-4, RP11-38O23.4, AC002429.5, CYP46A1, TRAPPC3L, C4orf36, GTF2IRD2,
RP11-10O17.1, RP11-15G8.1, ATP1A4, BORCS8, FAM110D, MS4A10, OPRD1, USF1, RAD52, MPV17L, ZNF585B, AC091493.1, MIX23, SENP2, KXD1, FGF8, FBXO15, GPATCH2, NUGGC, IBA57, RP11-307A17.2, RP11-111M22.2, RP1-34L19.1, MIA2, CTD-2521M24.4,
HINT3, DPP6, TRIML2, KCNJ6, CEP43, MCF2L2, SAG, CPEB1, AC008686.1, MROH7, ERCC4, CTD-2299E8.1, C2orf92, ZBTB8A, MORN3, ZDHHC15, PDE6A, ZBTB25, SYCP3, MIGA1, FAM76A, NEK8, SLC36A2, SLC60A2P1, AC079753.4,
OR8B5P, WTIP, NOG, KLHL33, ZC2HC1C, XPNPEP3, LRRC74B, COMMD4, SYT14, GPALPP1, RP11-484L7.1, CCDC169, ITPRIPL1, ASB4, SLC30A7, SYT12, SRD5A1, FAM124A, U2AF1L4, RP11-354K4.1, CSF2RA, MAS1, MPLKIP, ZNG1E, PIPSL,
MTRFR, TARM1, CCNDBP1, MARVELD3, ZNF527, SLC25A16, SDC3, DMAC2L, CDKL5, SCRG1, TEDDM1, WNT3, SHF, ARID3A, ZNF414, RP11-638L3.4, RP11-154D6.2, HLA-V, ACKR2, HTN3, BPNT1, IQCF3, ZNF382, TCEANC2, AC000367.1,
TCF23, SIAE, CTC-281F24.3, RP11-455G16.1, NTNG1, LIPH, ZNF37BP, ZNF100, CACNA1D, EPB41L4A, CCDC122, RP11-24B13.2, LDHAL6CP, RAD54L2, RP5-1000K24.2, AP002962.1, EPPIN, ATP10B, RPS6KA5, CCDC125, OR11A1, C10orf67, ZNF557, CRX, CFAP92,
LYPD4, RP11-229P13.2, SLC25A45, FRK, TMEM68, KCNJ3, SLC14A2, OLA1P3, SHISAL2A, TRIM41, RP11-44M6.3, AP4S1, HCAR1, SRGAP2B, TMEM212, MIXL1, EEF1A1P31, PARD6B, METTL16, RP11-617J18.1, EFCAB12, ZNF774, FBXL17, GDNF, ZNF546,
AL023806.1, GRAMD4P3, FKBP9P1, SRGAP1, ODF2L, LPIN3, PXYLP1, TOX4, TMEM182, TAF8, FLVCR1, AC079248.1, IFNL3P1, ZC3H11D, SEPTIN7P2, KYNU, FAM9A, HERC2P4, TEX9, ZNF8, WBP2NL, TRIM73, ARIH1, FAM221A, MGAT4C
